Gene list: oligosaccharide biosynthetic process
Species: Homo sapiens
Database: Harmonizome dataset GO Biological Process Annotations 2023
Description: The chemical reactions and pathways resulting in the formation of oligosaccharides, molecules with between two and (about) 20 monosaccharide residues connected by glycosidic linkages. (Gene Ontology, GO_0009312)
Link: http://amigo.geneontology.org/amigo/term/GO_0009312
Set type: biological process
Association: gene-biological process associations from curated gene annotations
Measurement: association by literature curation

Genes (23):
- B3GALT1 (beta-1,3-galactosyltransferase 1)
- FUT2 (fucosyltransferase 2 (H blood group))
- FUT1 (fucosyltransferase 1 (H blood group))
- ST6GALNAC1 (ST6 N-acetylgalactosaminide alpha-2,6-sialyltransferase 1)
- ST3GAL6 (ST3 beta-galactoside alpha-2,3-sialyltransferase 6)
- B3GALT4 (beta-1,3-galactosyltransferase 4)
- FUT5 (fucosyltransferase 5)
- FUT7 (fucosyltransferase 7)
- ST3GAL2 (ST3 beta-galactoside alpha-2,3-sialyltransferase 2)
- ST6GALNAC5 (ST6 N-acetylgalactosaminide alpha-2,6-sialyltransferase 5)
- FUT9 (fucosyltransferase 9)
- FUT3 (fucosyltransferase 3 (Lewis blood group))
- ST3GAL4 (ST3 beta-galactoside alpha-2,3-sialyltransferase 4)
- B3GALT5 (beta-1,3-galactosyltransferase 5)
- FUT6 (fucosyltransferase 6)
- B4GALNT2 (beta-1,4-N-acetyl-galactosaminyltransferase 2 (SID blood group))
- ST3GAL3 (ST3 beta-galactoside alpha-2,3-sialyltransferase 3)
- B4GALT1 (beta-1,4-galactosyltransferase 1)
- FUT8 (fucosyltransferase 8)
- B3GALT2 (beta-1,3-galactosyltransferase 2)
- ST6GALNAC6 (ST6 N-acetylgalactosaminide alpha-2,6-sialyltransferase 6)
- MPDU1 (mannose-P-dolichol utilization defect 1)
- FUT4 (fucosyltransferase 4)
